Organism: Drosophila melanogaster
Source: TFLink, small- and large-scale evidence

Targets (574):
lin-52 t-cup SerRS Ppt1 RpL32 Rbsn-5 CG7029 Epg5 MESK2 l(2)34Fd Tina-1 Acat1 CG10077 Csl4 MFS18 CG18428-RA spri Pgk CG32017 Pal1 SCaMC pre-mod(mdg4)-AD D19B CG10467-RA pre-mod(mdg4)-V
CG10467 PlexA sea l(2)37Bb Vps60 Rpn3 CG42245-RA ND-24 PIG-U sp3 CG12325 CenG1A SLIRP2 Fbp1 CG6511 CG17778 eIF2Bbeta CG42694 plexA-RB l(3)72Dn Gpdh1 AnxB10 Ent2 MESR4 CG5946
CG45544 corolla CG8079 Mkk4 CG3625 Lpin CG43293 RpS6 PAPLA1 CG7632 CG11858 CG32377-RA CG12929 CG42245 mTor swa CG17982 CG1142 CG13097 Ucp4A CG9216 Ttc1 CG13390-RA CG10373-RA msl-1
Trmt6 CG13585 CG8034 CHES-1-like-RB bigmax CG9737 CG15387-RA aay CG1635 Fur1 CG8067 Acn Trp1-RB Jwa 140up Nup160 Fbw5 CG34213 CG31635 CG1888 Alhambra RpL28 frc CG15771 Son
MED17 CG6204 Glycogenin-RB CG10600 CG3744 CG7789 CG18549 chif CG42327 HPS1 Gapdh2 hdly CG6028 Vha68-1 Apoltp Fbxl4 CG34126-RB Mau2 Deaf1 jigr1 CG10413 rumi HmgZ CG17574 Zfrp8-RA
kuz CG10555 GstE13 CG34195 PNPase cnir-RA CG32856 rdgC osp CG8892 Agps l(3)psg2 E(z) CSN3 CG2698 bves Mfe2 wal CG4022 CG8353 Atg2 CG14882-RA alien anchor CG10147
for Keap1 Coq7 bys psq Coq3 Charon Sodh2 Ciao1 CG7943 Ank2-RH papi Spn88Eb loj GluProRS Rrp6-RB aru CG4101 mRpL41 Msp300 CG9948 Sugb EMC6 Lap1 CG15387
zf30C CG15916 CG4860 Kap-alpha3 Dpit47 ph-p MED27 CG32022 Try29F Ank2 CG9921 Hexo2 Ufc1 tty CG11151 Lon B4 Toll-7 sug Nhe3 slmb larp Rs1 CG15118 MICAL-like
Eno kuk-RB Atg17 cag ATPsynbeta sw Fkbp14 mRpL23 brm CG13671 CG13390 isoQC aru-RA Brf CG11180-RA kel Snapin Rrp6 RpL10Ab aurA GstT1 CG4887 CG3437 CG11267 Cyp6u1
Sec61alpha Ufd4 CG12099 CG12929-RA CG5558 CG3961 Pld3 CG11597 CG12316 Kpc1 CG11357 Ldh CG42354 CG8490 Liprin-beta CG11076 CG2930 Msr-110 barc row CG44286 MAPk-Ak2 Rsbp15 Adck1 CG8142
Mtl REPTOR CG10098 Ssl1 CG11309 CG13896 l(3)L1231 Bulli CG6833 gish Src64B RanGAP Lk6 CG34126 SMC6 CG13631 ACSL1 eIF4EHP stg bun p24-1 AP-1sigma-RA ckn CG33792 CG11180
fws Pex11 Ufsp1 or Phs CG3552 CG32115 Arl5 CG5611 X11L CG8320 eEF1gamma Pde11 CG13921-RC mRpS10 Su(H) CG9480 CG2493 fliI CIA30 Oatp30B Msr-110-RC Vha100-2 dnc Reg-5
Mtch CG31381 mRpS23 Ppcs l(3)04053 Nup37 pre-mod(mdg4)-AB CG10804 tamo Sfp26Ad alc RpL18A CG9641 CG30373 CG15701 AP-1sigma Arl1 nebu Su(P) CIAPIN1 POSH CG42699 Ctf4 CG11597-RA Oatp30B-RC
APP-BP1 RpS27 Reps Dph4 CG14882 Ip6k pre-mod(mdg4)-E Etfb CG9399 CG3165 slv sau ZnT77C CG11456 Or9a VhaM9.7-c Dp1 CG7369 Hsp27 Shc RapGAP1 Gprk2 CG7379 RpS20 CHES-1-like
CG10747 RpL15-RB MESR4-RB Fhos CG31381-RA Ns2 Dsp1 Syx16 ver MFS10 Tnpo-SR Daxx CG10962 RpL34b CkIalpha hid CG17271 mtSSB Fibp Atf3 CG2608 Phf5a ey pnut CG8132
CG9147 CG8372 Vinc Asator Mon1 CG13919 imd Aef1 CG12093 pre-mod(mdg4)-AE CG11247 Polr2B Vps50 goe CG34213-RA Kif3C sm Hr96 eIF1 CG42550-RA Hacl alphaCOP Ptpmeg2 1 Usp12-46
pre-mod(mdg4)-X Hs2st CHES-1-like-RA Pss Vps36 CG31638 CG5966 GCS2beta pre-mod(mdg4)-Y elm CG6537 CG7685 pds5 pod1 CG42353 CG15337 CG32512 Trp1 RpS10b Helz RhoGAP93B muskelin CG8389 Hmu-RA Mef2
Acadvl CG18428 kuk Chro Kdsr CG5131 CG7099 CG12194 RpL31 Rev1 CG32259 ERR csw tth CG13921 CG13016 Pex23 CG15111 Polr2H Pex10 PAN3 Irbp18 FucTB Rdh1 Gmd
Rbf2 sds22 Muted aPKC PIG-A GrlHz Xe7 CG44245 yin moody Pdrg1 Dus2 CG32243 ci Ugalt Ogg1 BcDNA.GH06717 CG7071 Gcn5 CG33199 CG3603 sut1 CG34140 CG12343 Btk
CG15828-RB pre-mod(mdg4)-U CG42542 Ir60e Pi3K21B HERC2 Vps33B BubR1 Nsun5 PIG-F Tom7 bowl CG31789 CG10621 Ing5 phr6-4 mRpS2 CG42775-RA CG17260 Art3 Atg18a CG13018 Smyd3 Alh pdgy
CG11089 dp22 JMJD6 Tcs5 sloth2 CG7183 RhoGAP16F Hmu CG8788 CG12929-RB CG9471 cnir CG2004 MSBP Stt3A ced-6 SCCRO4 brwl tank CG10802 Mppe CG17294 Elp5 Boot bic
l(2)gd1 Fancm Kmn2 ds scat MEP-1 CG1792 CG13197 Camta prage RpS3A Rrp40 cm Cpsf5 Neb-cGP CG17221 CG5793 CG12935 Hex-A Sesn CG5151 CG12942 Zfrp8 Ttc19 pre-mod(mdg4)-C
Tango2 MED30 Tango1 Tmx3 Sema1a HemK2 CG12321 pre-mod(mdg4)-W Mtap CG8229 Gyg TAF1C-like Pyroxd1 CG11857 CG8360 CG15237 CG1275 dnr1 Alh-RI CHMP2B CG3641 CG32176 Mkp CG1607

Transcription factor: Hnf4 (Hepatocyte nuclear factor 4)
